# increased (1->3)-beta-D-glucan level

Organism: Schizosaccharomyces pombe
Source: PomBase single-locus phenotype annotations

A cell phenotype observed in the vegetative growth phase of the life cycle in which the amount of (1->3)-beta-D-glucan measured is greater than normal.

Genes whose perturbation gives this phenotype (3):
- bgs3 (cell wall 1,3-beta-glucan synthase catalytic subunit Bgs3): bgs3-1 (amino_acid_mutation, Not assayed or wild type, Substance quantification) PMID:42786154
- rgf3 (RhoGEF for Rho1, Rgf3): rgf3+ (wild_type, Overexpression, microscopy) PMID:15546915
- rho1 (Rho family GTPase Rho1): rho1+ (wild_type, Overexpression, microscopy) PMID:15546915

Further genes annotated to more specific terms (3):
exo70, arp3, css1

Identifier: FYPO:0007949
Synonyms: increased (1,3)beta-D-glucan level
Parent terms: is a increased beta-glucan level
Child terms with annotated genes: increased (1->3)-beta-D-glucan level at cell tip (2); increased (1->3)-beta-D-glucan level in periplasmic space (1)
